Choroid plexus papilloma
Homo sapiens, Enrichr library Rare Diseases GeneRIF ARCHS4 Predictions

Set type: genes associated with a disease
Resource: https://www.ncbi.nlm.nih.gov/gene/about-generif

Genes (200):
ABL1, ACTN4, ADAM15, ADCY6, ADGRA2, AEBP1, AKT1, AKT1S1, ANAPC2, ANKRD52, AP3D1, APH1A, ARFGAP1, ARHGAP35, ARHGEF16, ARHGEF17, ARHGEF5, ATN1, BAG6, BCAR1, BCL9L, BLTP2, C1R, CANT1, CAPN1,
CAPNS1, CD81, CDC42BPB, CDC42BPG, CDC42EP1, CENPB, CEP170B, CERS2, CHPF, CHPF2, CLUH, CNOT12, COL16A1, COL6A1, COL6A2, COPG1, CORO1B, CRTAP, CSPG4, CTDSP2, CTNND1, CYTH3, DAG1, DSP, DVL3,
EEF2, EFEMP2, EHD2, EIF3B, EIF4G1, EMILIN1, EPHB4, EPS8L2, ERF, ERGIC1, ESRP2, FAM120A, FBLN2, FKBP10, GANAB, GIPC1, GNA11, GNB2, GPR107, HDGF, HDLBP, HNRNPL, HNRNPUL1, HR, HSPB1,
IGSF3, INF2, INPPL1, INTS1, JUP, KDM5C, KHSRP, KIRREL1, LAD1, LAMB1, LAMB2, LAMC1, LASP1, LIMA1, LMNA, LRP10, LRP5, LRRC59, LSR, LZTS2, MAP3K6, MARVELD1, MBTPS1, MGAT4B, MINK1,
MLEC, MMP2, MOGS, MXRA5, MXRA8, MYO1B, MYO1C, MYO1D, MYOF, NACC1, NBL1, NCOR2, NDST1, NECTIN1, NELFB, NFE2L1, NHSL3, NIBAN2, NID1, NOMO1, NOP9, NOTCH3, NUCB1, NUMA1, P4HB,
PARVA, PCNX3, PCOLCE, PHLDA3, PIEZO1, PKP3, PLCB3, PLCG1, PLOD3, PLXNB2, PRKCSH, PRPF19, PRR12, PRRC2A, PRSS8, PTBP1, PTK7, PTPA, PTPRF, PTPRK, RAB1B, RAB25, RAB5C, RAD23B, RAI1,
RARG, RHBDF1, RRBP1, RUSF1, SACK1H, SCAF1, SCARF2, SCRIB, SDC1, SDF4, SEC16A, SEC61A1, SELENON, SEMA3F, SEPTIN9, SERINC2, SERPINH1, SH3GLB2, SH3PXD2A, SHC1, SLC12A4, SLC1A5, SLC39A7, SLC4A2, SLC9A1,
SMARCD2, SMG5, SNX33, SPINT1, SSH3, ST14, SUPT6H, SURF4, SYDE1, SZRD1, TAOK2, TBC1D16, TBC1D9B, TBX2, TMEM214, TRAF4, TRAF7, TRIM28, TRIP6, TWIST2, U2AF2, UPF1, VASN, ZC3H7B, ZDHHC5
